microRNA set: negative regulation of hippo signaling (GO:0035331)
Species: Mus musculus
Database: miEAA, GO Annotations indirect mature

microRNAs (41):
- mmu-let-7b-5p
- mmu-miR-106b-5p
- mmu-miR-10a-5p
- mmu-miR-10b-5p
- mmu-miR-1192
- mmu-miR-1195
- mmu-miR-1199-5p
- mmu-miR-124-3p
- mmu-miR-125b-5p
- mmu-miR-129-5p
- mmu-miR-139-5p
- mmu-miR-141-3p
- mmu-miR-17-5p
- mmu-miR-1927
- mmu-miR-200b-3p
- mmu-miR-200c-3p
- mmu-miR-20a-5p
- mmu-miR-21a-5p
- mmu-miR-26a-5p
- mmu-miR-297a-5p
- mmu-miR-298-5p
- mmu-miR-3082-5p
- mmu-miR-3089-5p
- mmu-miR-30e-5p
- mmu-miR-3103-3p
- mmu-miR-324-3p
- mmu-miR-339-5p
- mmu-miR-3471
- mmu-miR-362-5p
- mmu-miR-451a
- mmu-miR-495-3p
- mmu-miR-5135
- mmu-miR-546
- mmu-miR-665-3p
- mmu-miR-706
- mmu-miR-709
- mmu-miR-758-3p
- mmu-miR-759
- mmu-miR-804
- mmu-miR-876-5p
- mmu-miR-9-5p
